RASSF7 (Homo sapiens): relations recorded in MSigDB transcription factor motif sets

RASSF7 has its expression controlled by EGR1; EGR2; HNF1A; SP1; TCF3; ZEB1.